neurodevelopmental disorder with spasticity, thin corpus callosum, and decreased brain white matter
Rattus norvegicus, Alliance of Genome Resources disease annotations

An autosomal recessive intellectual developmental disorder characterized by mild to moderate global developmental delay, mildly to moderately impaired intellectual development, and progressive spasticity of the lower limbs with hyperreflexia that has material basis in homozygous or compound heterozygous mutations in the RPS6KC1 gene on chromosome 1q32.

Identifier: DOID:0070697
Synonyms: NEDSCW
Parent terms: is a autosomal recessive intellectual developmental disorder
Evidence codes: IEA electronic annotation

Associated genes (1):
- Rps6kc1 (ribosomal protein S6 kinase C1): implicated via orthology, IEA based on RPS6KC1 (Hsa)
